# ATOH1 (atonal bHLH transcription factor 1)

Organism: Homo sapiens
Source: ChEA3 tissue library, muscle
Content: genes co-expressed with the factor in samples of this tissue

Co-expressed genes (300):
ST6GALNAC1, B3GNT3, MUC2, MUC4, MUC12, MUC5B, SPINK4, CEACAM5, IGKV1-9, FCGBP, IGHA2, AC069513.1, ADAMDEC1, IGHA1, GPR15, OLFM4, CEACAM6, EPS8L3, JCHAIN, NXPE4, AGR2, TSPAN1, CH17-224D4.2, IGHJ5, GPR15LG,
CTD-2007N20.1, MUC17, RETNLB, IGHV1-69-2, IGHJ4, RP11-172C16.4, AC233755.1, TRIM15, IGKC, NXPE1, IGHV3-21, B3GNT6, TMPRSS2, MUC5AC, CH17-60O17.5, KRT20, QTRT1P1, CLCA1, IGLC2, FAM3D, IGHV1-18, AC098826.5, MUC13, PIGR, LEFTY1,
IGKV3-20, IGHV3-7, CEACAM1, SCNN1B, LRRC31, LGALS4, IGKV3-11, CDH17, CEACAM7, TRIM40, TFF3, IGKV3-15, IGHV1OR15-4, RP11-361C13.1, EHF, IGKV1-5, CFTR, AGR3, ZG16, IGHV4-39, SLC26A3, REG4, IGLV3-1, IGHJ3P, C9orf152,
IGHV3-72, IGKV1-6, SLC44A4, IGLV2-14, POF1B, CLDN3, SLC6A7, IGLV2-8, IGKV1D-39, IGHV4-59, B3GALT5, GUCA2A, AC000111.4, TFCP2L1, CLRN3, CDHR1, IGHV3-23, SACK1E, CA1, IGHV3-48, MUC3A, IGHV1-69, IGLC3, AIFM3, IGHV3-15,
FXYD3, IGKV1-12, IGLV2-11, FAM177B, PHGR1, BNIP3P4, INSL5, CAPN8, IGKV1-17, CLDN8, MS4A12, TMIGD1, B3GNT7, IGHV4-61, IGHV3-11, MS4A1, IGHV4-34, NHERF4, PRR15L, CAPN13, ISX, IGKV1-33, ELF3, ATP2C2, RP11-747H7.1,
IGHV4-28, CAPN9, LA16C-13E4.3, GPA33, GPX2, IGHV1-2, IGHG4, EPCAM, LCN2, PLS1, IGLV7-43, IGKV4-1, PLAC8, AOC1, CBLC, TC2N, HNF4A, IGLV1-47, ERN2, IGHJ2, LRATD1, IGKJ4, MISP, IGLV1-40, NOX1,
IGKJ5, TRIM31, IGLC1, SLC17A4, IGHV1-46, IGHV5-51, MST1R, VSIG2, PLA2G2A, IGHV6-1, ENTPD8, IGHV4-55, DQX1, BEST2, RP11-460N11.2, RP11-203L2.3, AC000111.5, AMN, FOXA2, IGHV3-33, IGHJ3, FUT3, CDCA4P2, NR1I2, FABP1,
MYO1A, CTD-2165H16.3, CLDN7, IGHM, IGKV1-27, IGHV3-6, GCNT3, IGKV2D-28, TRPM6, ST14, MRPS36P2, ANO7, IGKV1-16, ATP2A3, CLCA4, PNLIPRP2, IGHV3-19, IGKV3D-20, IGKV2-24, IGKV2-28, IGKV2D-40, IGLL5, IGLV6-57, IGKV3-7, RNF43,
DUOX2, NDUFS5P1, SLC26A2, AC136616.2, HNF4G, IGHV4-4, VIL1, IGHV3OR16-9, IGHV3-74, TMEM225, TJP3, AC141272.1, ESRP1, OTULINL, S100P, CR2, PCK1, MYB, HEPACAM2, FRYL, RAD17P1, PDE9A, IGKV2-30, ANO9, TNFRSF11A,
IGHV3-62, TMEM45B, ABO, SNRPEP10, FA2H, SCNN1A, ARL14, CH17-224D4.1, IGHV3-49, NUTF2P3, IGHV3-20, A1CF, MOGAT2, TOX3, IGHV3-63, BNIP3P3, TMPRSS4, CDHR2, RGS1, SLC30A10, IGKV1D-8, BTNL3, GAL3ST2, IGHV3OR16-8, IGHV7-34-1,
GPR160, VIP, CTC-461H2.2, GALNT3, OR6M2P, ACSL5, ARHGEF38, MAP7, SATB2, LPAR5, ADAM28, ADAD1P2, LRRC19, TPD52, RP11-639F1.3, LRRC37A4P, RP11-314N13.10, CDH1, IGHV3-43, LY75, GUCA2B, GCSAM, INAVA, OR2A7, IGLV7-46,
PIK3CG, GTSF1, AC159540.14, SIDT1, GRIN1, HHLA2, TFF1, IHH, SYTL2, FZD5, HNRNPA1P17, SDCBP2, RP3-407E4.3, MTND4P23, TLDC2, SLC12A2, IGKV3D-7, SH3BGRL2, ELAPOR1, PRSS48, OVOL2, PGCKA1, RBM47, APOBR, ESRP2
